ADH7 (Homo sapiens): relations recorded in curated interaction databases

ADH7 interacts with CAND1 (IntAct/BioGRID) [PMID 21145461]; PI4KA (IntAct/BioGRID) [PMID 28514442]; PI4KAP1 (BioGRID) [PMID 33961781]; PRXL2A (BioGRID) [PMID 33961781]; SOX2 (BioGRID) [PMID 34732716]; SRRT (BioGRID) [PMID 33961781]; TRIM31 (BioGRID) [PMID 34650049]; UBC (BioGRID) [PMID 23314748].